Organism: Homo sapiens
Source: miEAA, miRBase Seed family mature

microRNAs (1):
- hsa-miR-4311

microRNA set: AAAGAGA
